Organism: Bos taurus
Source: Gene Ontology annotations
Aspect: biological process
Evidence codes: ISS sequence or structural similarity

Genes annotated directly (1):
- CLN5 (CLN5 intracellular trafficking protein): involved in, ISS

GO term: positive regulation of GTP binding
Any process that activates or increases the frequency, rate or extent of GTP binding.
Identifier: GO:1904426
Synonyms: up regulation of GTP binding; up-regulation of GTP binding; upregulation of GTP binding
Parent terms: is a positive regulation of binding
